Organism: Homo sapiens
Source: HGNC gene groups

Members (5):
CES4A, CES5A, CES1, CES2, CES3

Gene group: Carboxylesterases (CES)
In enzymology, a carboxylesterase or carboxylic-ester hydrolase ( EC 3.1.1.1 ) is an enzyme that catalyzes a chemical reaction of the form  a carboxylic ester + H 2O an alcohol + a carboxylate  Thus, the two substrates of this enzyme are carboxylic ester and H 2O, whereas its two products are alcohol and carboxylate.   References: PMID:20931200.
Identifier: HGNC group 461
